optic disk
Homo sapiens, Harmonizome dataset GAD Gene-Disease Associations

disease cluster belonging to disease group vision (Genetic Association Database)

Set type: disease
Association: gene-disease associations curated from genetic association studies
Measurement: genetic association by data aggregation from genome-wide association and other genetic association studies

Genes (8):
- ARID3A (AT-rich interaction domain 3A)
- ATOH7 (atonal bHLH transcription factor 7)
- BCAS3 (BCAS3 microtubule associated cell migration factor)
- CDKN2B (cyclin dependent kinase inhibitor 2B)
- CHEK2 (checkpoint kinase 2)
- DCLK1 (doublecortin like kinase 1)
- RERE (arginine-glutamic acid dipeptide repeats)
- RFTN1 (raftlin, lipid raft linker 1)
